Organism: Caenorhabditis elegans
Source: Gene Ontology annotations (part 3 of 4)
Aspect: molecular function
Further genes annotated only to more specific terms: 986
Evidence codes: IPI physical interaction; ISS sequence or structural similarity

Genes annotated directly, continued:
- let-92: enables, IPI with rsa-1 PMID:23336080
- nhr-181: enables, IPI with nhr-49 PMID:19123269; IPI with nhr-49 PMID:23791784
- pah-1: enables, IPI with rps-10 PMID:19123269
- rde-1: enables, IPI with rde-4 PMID:22179787
- spe-44 (Transcription regulator spe-44): enables, IPI with lit-1 PMID:14704431; IPI with lit-1 PMID:19123269
- ced-6: enables, IPI with ced-1 PMID:11729193
- fbxc-20: enables, IPI with sup-36 PMID:14704431
- tra-4: enables, IPI with slfl-5 PMID:14704431; IPI with par-6 PMID:14704431; IPI with nasp-1 PMID:17011494; IPI with slfl-5 PMID:19123269; 1 more
- C17E4.10 (PRKC apoptosis WT1 regulator protein): enables, IPI with sorb-1 PMID:19447967
- gmeb-3: enables, IPI with lin-2 PMID:10615043; IPI with lin-2 PMID:26780296
- csc-1: enables, IPI with magi-1 PMID:21110867; IPI with lin-10 PMID:21110867; IPI with UniProtKB:P90976 PMID:21110867; IPI with afd-1 PMID:21110867
- unc-87 (Protein unc-87): enables, IPI with uso-1 PMID:14704431; IPI with uso-1 PMID:19123269
- nrfl-1: enables, IPI with aat-6 PMID:22916205; IPI with erm-1 PMID:26780296
- unc-18: enables, IPI with unc-76 PMID:22451907
- figl-1: enables, IPI with sorb-1 PMID:19447967; IPI with gei-18 PMID:19447967; IPI with T04C9.1 PMID:19447967; IPI with sorb-1 PMID:23549480; 2 more
- mau-8: enables, IPI with rpa-2 PMID:14704431; IPI with rpa-2 PMID:19123269
- cls-2: enables, IPI with hcp-1, hcp-2 PMID:15854912
- sol-2: enables, IPI with sol-1 PMID:22958824
- nhr-19: enables, IPI with nhr-49 PMID:14704431; IPI with nhr-49 PMID:19123269; IPI with nhr-49 PMID:23791784
- pat-12: enables, IPI with sorb-1 PMID:14704431; IPI with tac-1 PMID:14704431; IPI with alp-1 PMID:14704431; IPI with gopc-1 PMID:14704431; 7 more
- abcf-3: enables, IPI with gcn-1 PMID:25101958
- rga-2: enables, IPI with mel-26 PMID:19123269; IPI with mel-26 PMID:23918937
- cyn-3: enables, IPI with K09E4.1 PMID:19123269
- ztf-2: enables, IPI with T04C9.1 PMID:19447967; IPI with magu-1 PMID:19447967
- erh-2: enables, IPI with pid-3 PMID:31147388; IPI with tost-1 PMID:31147388; IPI with pid-1 PMID:31147388; IPI with pid-3 PMID:31216475; 3 more
- rund-1: enables, IPI with tbc-8 PMID:24698274; IPI with ric-19 PMID:24698274
- cnp-2: enables, IPI with tax-6 PMID:18593529
- fbf-1: enables, IPI with nos-3 PMID:10508609; IPI with cpb-1 PMID:11040214; IPI with gld-3 PMID:19461891
- unc-96: enables, IPI with pxl-1 PMID:21633109; IPI with cpna-1 PMID:23283987
- rpb-5: enables, IPI with mdt-8 PMID:41298378
- uso-1 (Uso1_p115_head domain-containing protein): enables, IPI with vab-3 PMID:14704431; IPI with eif-3.D PMID:14704431; IPI with unc-87 PMID:14704431; IPI with C09G1.4 PMID:14704431; 13 more
- eva-1: enables, IPI with madd-4 PMID:25122090
- pax-3: enables, IPI with unc-37 PMID:19123269; IPI with unc-37 PMID:23791784
- F54D10.7: enables, IPI with rbm-3.2 PMID:19123269; IPI with magi-1 PMID:21110867
- pas-1: enables, IPI with pas-7 PMID:11559592; IPI with pas-7 PMID:19123269
- C18E9.8: enables, IPI with hmbx-1 PMID:19123269
- M57.1: enables, IPI with sorb-1 PMID:19447967; IPI with abl-1 PMID:19447967; IPI with abi-1 PMID:19447967; IPI with gei-18 PMID:19447967; 2 more
- F13A2.4 (Gag-pol polyprotein): enables, IPI with F44E2.7 PMID:19123269
- knl-3: enables, IPI with knl-1 PMID:15371340
- cyn-12: enables, IPI with UniProtKB:Q22836 PMID:19123269
- hum-10: enables, IPI with T04C9.1 PMID:19447967; IPI with T04C9.1 PMID:23549480
- ric-19 (Resistance to inhibitors of cholinesterase protein 19): enables, IPI with tbc-8 PMID:22654674; IPI with rund-1 PMID:24698274
- pbs-3: enables, IPI with pbs-2 PMID:11559592
- mxt-1: enables, IPI with ife-3 PMID:14704431; IPI with ife-2 PMID:14704431; IPI with F44A2.5 PMID:14704431; IPI with ife-3 PMID:19123269; 2 more
- C02F12.8: enables, IPI with eya-1 PMID:14704431; IPI with eya-1 PMID:19123269
- exc-9: enables, IPI with csn-5 PMID:18384766
- spe-47: enables, IPI with M01F1.4 PMID:14704431
- otub-1 (Ubiquitin thioesterase otubain-like): enables, IPI with UniProtKB:P61088 PMID:22367539
- R02F2.5: enables, IPI with piki-1 PMID:14704431; IPI with F20B10.3 PMID:14704431; IPI with scrm-5 PMID:14704431; IPI with scrm-8 PMID:14704431; 6 more
- kle-2: enables, IPI with capg-2 PMID:19119011
- lys-8: enables, IPI with swsn-1 PMID:14992718
- C06E1.1 (HVA22/TB2/DP1 family protein): enables, IPI with wdfy-2 PMID:14704431; IPI with wdfy-2 PMID:19123269
- F42A9.8: enables, IPI with pole-3 PMID:19123269
- rpa-1: enables, IPI with rpa-2 PMID:14704431; IPI with rpa-2 PMID:19123269
- gpch-1 (G patch domain-containing protein 1 homolog): enables, IPI with wdr-83 PMID:19123269
- daf-5 (Ski protein homolog): enables, IPI with daf-3 PMID:14992718
- ZK1307.9: enables, IPI with alp-1 PMID:14704431; IPI with alp-1 PMID:19123269
- F57C9.4: enables, IPI with C09G1.4 PMID:19123269
- wdfy-2: enables, IPI with praf-3 PMID:14704431; IPI with C06E1.1 PMID:14704431; IPI with praf-3 PMID:19123269; IPI with C06E1.1 PMID:19123269
- czw-1: enables, IPI with zwl-1 PMID:18765790
- tbc-2: enables, IPI with rab-10 PMID:26393361
- glh-1: enables, IPI with glh-3 PMID:12435362; IPI with csn-5 PMID:12435362; IPI with pan-1 PMID:22342905
- syd-2: enables, IPI with unc-104 PMID:19880746
- zyg-12: enables, IPI with sut-2 PMID:19273536; IPI with sun-1 PMID:19759181; IPI with vab-9 PMID:26780296
- vab-1: enables, IPI with vpr-1 PMID:18555774; IPI with daf-18 PMID:19853560
- taf-4: enables, IPI with oma-1 (occurs in cytoplasm) PMID:18854162; IPI with oma-1 PMID:25261697
- bub-3: enables, IPI with san-1 PMID:14704431; IPI with san-1 PMID:19123269; IPI with knl-1 PMID:26119738
- gst-1: enables, IPI with gst-23 PMID:14704431; IPI with gst-23 PMID:19123269
- atx-2: enables, IPI with pab-1 PMID:15342467; IPI with szy-20 PMID:27689799; IPI with pab-1 PMID:27689799
- C05C10.5: enables, IPI with mel-26 PMID:19123269; IPI with mel-26 PMID:23918937
- cdc-25.2: enables, IPI with lin-23 PMID:27871172
- lin-2 (Protein lin-2): enables, IPI with lin-10 PMID:10615043; IPI with gmeb-3 PMID:10615043; IPI with lin-7 PMID:10615043; IPI with lin-7 PMID:16688213; 4 more
- spn-4: enables, IPI with oma-1 PMID:25261697
- abi-1: enables, IPI with unc-53 PMID:19168673; IPI with vab-3 PMID:19447967; IPI with phm-2 PMID:19447967; IPI with mig-10 PMID:19447967; 9 more
- mdt-6: enables, IPI with ama-1 PMID:10611325
- dyc-1: enables, IPI with dys-1 PMID:10996789; IPI with zyx-1 PMID:18094057
- npp-13: enables, IPI with npp-1 PMID:16325795; IPI with npp-3 PMID:16325795
- par-5: enables, IPI with pop-1 PMID:15066285; IPI with let-756 (occurs in nucleus) PMID:16672054; IPI with sir-2.1 PMID:16777605; IPI with sir-2.1 PMID:16860373; 1 more
- elb-1: enables, IPI with elc-1 PMID:14704431
- trap-4: enables, IPI with sgt-1 PMID:14704431; IPI with sgt-1 PMID:19123269
- rsy-1: enables, IPI with uso-1 PMID:14704431; IPI with uso-1 PMID:19123269
- ced-3: enables, IPI with ced-4 PMID:10101135; IPI with mac-1 PMID:10101135; IPI with dct-1 PMID:11114722; IPI with ced-4 PMID:16938876; 13 more
- numr-1: enables, IPI with F08G2.5 PMID:14704431; IPI with F08G2.5 PMID:19123269
- sqst-2: enables, IPI with dsh-1 PMID:21110867
- tbx-38: enables, IPI with pop-1 PMID:19123269; IPI with pop-1 PMID:23791784
- lin-40: enables, IPI with dve-1 PMID:32789178
- rad-51: enables, IPI with ubc-9 PMID:11731503; IPI with rfs-1 PMID:11778048; IPI with ubc-9 PMID:11778048; IPI with ubc-9 PMID:14711411; 2 more
- npp-11: enables, IPI with npp-1 PMID:16325795; IPI with npp-3 PMID:16325795
- ZK121.2: enables, IPI with vab-3 PMID:14704431; IPI with alp-1 PMID:14704431; IPI with eya-1 PMID:14704431; IPI with vab-3 PMID:19123269; 2 more
- smg-5: enables, IPI with smg-7 PMID:12554664; IPI with smg-7 PMID:23348841
- pqn-59: enables, IPI with oma-1 PMID:25261697
- snx-1: enables, IPI with F17E9.5 PMID:14704431; IPI with Y38C1AA.7 PMID:14704431; IPI with F17E9.5 PMID:19123269; IPI with Y38C1AA.7 PMID:19123269; 2 more
- nra-4: enables, IPI with nra-2 PMID:19609303
- unc-119: enables, IPI with arl-3 PMID:14704431; IPI with arl-3 PMID:19123269
- nhl-1: enables, IPI with ikb-1 PMID:14704431; IPI with ikb-1 PMID:19123269; IPI with sorb-1 PMID:19447967; IPI with sorb-1 PMID:23549480
- pole-3: enables, IPI with F42A9.8 PMID:19123269; IPI with pole-4 PMID:19123269; IPI with pole-4 PMID:23791784
- vps-37: enables, IPI with tsg-101 PMID:19123269
- clip-1: enables, IPI with amph-1 PMID:26506308
- unc-98: enables, IPI with unc-97 PMID:12808046; IPI with unc-96 PMID:16790495
- pqn-54: enables, IPI with sgt-1 PMID:14704431; IPI with sgt-1 PMID:19123269
- mab-3: enables, IPI with pop-1 PMID:19123269; IPI with pop-1 PMID:23791784
- hcp-4: enables, IPI with knl-1 PMID:15371340
- csn-5: enables, IPI with glh-3 PMID:12435362; IPI with glh-1 PMID:12435362; IPI with exc-9 PMID:18384766
- spk-1: enables, IPI with rsp-3 PMID:11091073
- gei-13: enables, IPI with gex-3 PMID:11922622
- lov-1: enables, IPI with atp-2 PMID:15563610; IPI with atp-2 (occurs in cilium) PMID:15563610; IPI with kin-10 PMID:16481400; IPI with stam-1 PMID:17581863
- meg-1: enables, IPI with pptr-2 PMID:25535836; IPI with pptr-1 PMID:25535836; IPI with pgl-1 PMID:25535836
- rfs-1: enables, IPI with rad-51 PMID:11778048; IPI with rip-1 PMID:19123269; IPI with rad-51 PMID:19123269; IPI with rip-1 PMID:26186187
- ssp-31: enables, IPI with edg-1 PMID:19123269
- cbpl-1: enables, IPI with gei-18 PMID:19447967
- ect-2: enables, IPI with cyk-4 PMID:26252513
- lntl-1: enables, IPI with slfl-5 PMID:14704431; IPI with slfl-5 PMID:19123269
- wdr-83: enables, IPI with gpch-1 PMID:19123269
- ced-12: enables, IPI with ced-5 PMID:11595183; IPI with ced-5 PMID:11703940
- lsm-7: enables, IPI with lsm-5 PMID:11731503; IPI with lsm-5 PMID:19123269
- gst-39: enables, IPI with bra-1 PMID:14704431
- gad-1: enables, IPI with nhr-111 PMID:14704431; IPI with nhr-111 PMID:19123269
- sin-3 (Paired amphipathic helix protein sin-3): enables, IPI with egl-27 PMID:17506990; IPI with lin-53 PMID:17506990
- sel-12: enables, IPI with sel-10 PMID:9389650; IPI with sel-10 PMID:9861048
- ceh-32: enables, IPI with gmn-1 PMID:15811859
- mus-81: enables, IPI with UniProtKB:P68368 PMID:23874210; IPI with him-18 PMID:23874210
- unc-83: enables, IPI with unc-84 PMID:11748140; IPI with unc-84 PMID:16481402; IPI with klc-2 PMID:19605495; IPI with nud-2 (occurs in nuclear envelope) PMID:20005871; 3 more
- lgg-2: enables, IPI with atg-4.1 PMID:14704431; IPI with atg-4.1 PMID:19123269; IPI with vps-39 PMID:24374177
- Y57A10B.6: enables, IPI with tbx-39 PMID:19123269
- myrf-1: enables, IPI with myrf-2 PMID:28441531
- dyci-1: enables, IPI with dyrb-1 PMID:14704431; IPI with dyrb-1 PMID:19123269
- zip-4: enables, IPI with cebp-1 PMID:23661758
- cyk-4: enables, IPI with zen-4 PMID:11782313; IPI with zen-4 PMID:25875822; IPI with ect-2 PMID:26252513
- abu-11: enables, IPI with sgt-1 PMID:19123269; IPI with T04C9.1 PMID:19447967
- erm-1 (Moesin/ezrin/radixin homolog 1): enables, IPI with nrfl-1 PMID:26780296
- cct-2 (T-complex protein 1 subunit beta): enables, IPI with Y39A1A.3 PMID:19123269
- apc-2: enables, IPI with apc-11 PMID:14704431; IPI with apc-11 PMID:19123269
- bec-1: enables, IPI with epg-8 PMID:21116129; IPI with sorf-2 PMID:26783301; IPI with sorf-1 PMID:26783301; IPI with vps-34 PMID:26783301
- ufd-1: enables, IPI with npl-4.2 PMID:11731503; IPI with npl-4.2 PMID:14704431; IPI with npl-4.1, ubxn-3, cdc-48.1 PMID:20977550
- F41B4.1: enables, IPI with sorb-1 PMID:19447967; IPI with abi-1 PMID:19447967; IPI with sorb-1 PMID:23549480; IPI with abi-1 PMID:23549480
- ddl-1 (WASH complex subunit homolog 3): enables, IPI with tac-1 PMID:14704431; IPI with ddl-2 PMID:14704431; IPI with hsb-1 PMID:14704431; IPI with wve-1 PMID:14704431; 7 more
- tsp-12: enables, IPI with sma-6 PMID:25978409; IPI with tsp-21 PMID:25978409
- ekl-1: enables, IPI with rrf-3 PMID:22179787
- his-59 (Histone H3): enables, IPI with hpl-2 PMID:23028351
- baf-1: enables, IPI with lem-2 PMID:12684533; IPI with vrk-1 PMID:17170708; IPI with lem-4 PMID:22770216; IPI with vrk-1 PMID:22770216
- snr-5: enables, IPI with snr-4 PMID:11731503; IPI with snr-4 PMID:14704431; IPI with snr-4 PMID:19123269
- smc-4: enables, IPI with mix-1 PMID:11914278; IPI with mix-1 PMID:19119011
- kbp-4: enables, IPI with knl-1 PMID:15371340
- his-63: enables, IPI with hpl-2 PMID:23028351
- C18B2.3: enables, IPI with nmad-1 PMID:31283754
- pxl-1: enables, IPI with unc-95 PMID:21633109; IPI with unc-96 PMID:21633109; IPI with uig-1 PMID:21633109; IPI with lim-8 PMID:21633109
- znf-782: enables, IPI with C15H9.2 PMID:19123269
- syp-2: enables, IPI with syp-1 PMID:21840865
- F20B10.3: enables, IPI with R02F2.5 PMID:14704431; IPI with R02F2.5 PMID:19123269
- scrm-5: enables, IPI with R02F2.5 PMID:14704431; IPI with R02F2.5 PMID:19123269
- kxd-1: enables, IPI with gpr-1 PMID:19123269
- mig-10: enables, IPI with sorb-1 PMID:19447967; IPI with abi-1 PMID:19447967; IPI with sorb-1 PMID:23549480; IPI with abi-1 PMID:23549480
- rps-16 (Small ribosomal subunit protein uS9): enables, IPI with let-756 (occurs in nucleus) PMID:16672054
- npp-4: enables, IPI with npp-1 PMID:16325795; IPI with npp-3 PMID:16325795
- pat-6: enables, IPI with unc-112 PMID:12781130; IPI with pat-4 PMID:12781130; IPI with cpna-1 PMID:23283987
- cri-3: enables, IPI with scrm-1 PMID:14704431; IPI with scrm-1 PMID:14992718
- mrg-1: enables, IPI with rfp-1 PMID:25564623
- mppb-1: enables, IPI with mppa-1 PMID:16788047
- prp-9 (Matrin-type domain-containing protein): enables, IPI with prp-21 PMID:14704431
- itr-1 (Inositol 1,4,5-trisphosphate receptor itr-1): enables, IPI with gon-14 PMID:15133127
- unc-62: enables, IPI with ceh-40 PMID:14704431; IPI with ceh-20 PMID:19123269; IPI with ceh-40 PMID:19123269; IPI with ceh-20 PMID:19643105; 4 more
- sdn-1: enables, IPI with kal-1 PMID:16677626
- smu-1: enables, IPI with smu-2 PMID:15254247; IPI with smu-2 PMID:19123269; IPI with smu-1 PMID:27150041; IPI with smu-2 PMID:27150041
- T07D4.2: enables, IPI with cat-4 PMID:14704431
- C14F11.4: enables, IPI with lec-1 PMID:14704431; IPI with lec-1 PMID:19123269
- polh-1: enables, IPI with pcn-1 PMID:19111656
- rib-2: enables, IPI with rib-1 PMID:11121397
- cky-1: enables, IPI with aha-1 PMID:17628356
- srlf-4: enables, IPI with sgt-1 PMID:14704431; IPI with sgt-1 PMID:19123269
- dre-1: enables, IPI with skr-1 PMID:17336909; IPI with skr-1 PMID:19123269; IPI with blmp-1 PMID:24613396
- cyy-1: enables, IPI with pct-1 PMID:20510931
- daf-12: enables, IPI with lin-42 PMID:20843862
- D2063.1: enables, IPI with gopc-1 PMID:14704431; IPI with phaf-1 PMID:14704431; IPI with gopc-1 PMID:19123269; IPI with phaf-1 PMID:19123269
- rimb-1 (Variant SH3 domain protein): enables, IPI with C09G1.4 PMID:23549480
- numr-2: enables, IPI with F08G2.5 PMID:14704431; IPI with F08G2.5 PMID:19123269
- grd-7: enables, IPI with sorb-1 PMID:19447967; IPI with sorb-1 PMID:23549480
- F26F2.3: enables, IPI with lec-1 PMID:14704431; IPI with lec-3 PMID:14704431; IPI with lec-1 PMID:19123269
- ikb-1: enables, IPI with nhl-1 PMID:14704431; IPI with meg-4 PMID:14704431; IPI with nhl-1 PMID:19123269; IPI with meg-4 PMID:19123269
- mtx-1 (Metaxin-1 homolog): enables, IPI with sgt-1 PMID:14704431; IPI with sgt-1 PMID:19123269
- lem-4: enables, IPI with baf-1 PMID:22770216; IPI with vrk-1 PMID:22770216
- epg-8: enables, IPI with bec-1 PMID:21116129
- unc-45: enables, IPI with unc-54 PMID:23332754; IPI with hsp-1 PMID:23332754; IPI with hsp-90 PMID:23332754
- klp-3: enables, IPI with hsb-1 PMID:14704431; IPI with sorb-1 PMID:19447967
- tat-1: enables, IPI with num-1 PMID:21917090
- top-3A: enables, IPI with rmh-1 PMID:27011106
- fbxa-164: enables, IPI with skr-1 PMID:19123269
- mksr-2: enables, IPI with mksr-1 PMID:14704431; IPI with mksr-1 PMID:18337471; IPI with mksr-1 PMID:19123269
- skn-1: enables, IPI with wdr-23 PMID:19273594; IPI with elt-3 PMID:28600327
- syx-5: enables, IPI with vps-54 PMID:21613545; IPI with vps-52 PMID:21613545; IPI with vps-51 PMID:21613545
- vps-34: enables, IPI with bec-1 PMID:26783301
- C11E4.6: enables, IPI with R07G3.8 PMID:14704431; IPI with R07G3.8 PMID:19123269
- F35G12.12: enables, IPI with rpt-1 PMID:11559592; IPI with rpt-1 PMID:12445390; IPI with rpt-1 PMID:19123269
- dcn-1: enables, IPI with UniProtKB:Q15843 PMID:15988528; IPI with cul-3 PMID:15988528; IPI with ned-8 PMID:15988528
- rcan-1: enables, IPI with tax-6 PMID:14704431; IPI with tax-6 PMID:19123269
- dop-2: enables, IPI with gpa-14 PMID:22280843; IPI with tsp-17 PMID:25474638
- C53C7.3: enables, IPI with eya-1 PMID:14704431; IPI with eya-1 PMID:19123269
- tlk-1: enables, IPI with air-2 PMID:15916946
- hmg-1.2: enables, IPI with lir-1 PMID:19123269; IPI with lir-1 PMID:23791784
- bar-1: enables, IPI with pop-1 PMID:10952315; IPI with pop-1 PMID:11560894; IPI with apr-1 PMID:11560894; IPI with pry-1 PMID:12023307; 5 more
- vab-3: enables, IPI with uso-1 PMID:14704431; IPI with ZK121.2 PMID:14704431; IPI with uso-1 PMID:19123269; IPI with ZK121.2 PMID:19123269; 6 more
- zfp-1: enables, IPI with dot-1.1 PMID:23806335
- pgl-3: enables, IPI with pgl-1 PMID:15238518; IPI with pgl-2 PMID:15238518; IPI with sepa-1 PMID:19167332
- fbxa-166: enables, IPI with pbs-6 PMID:14704431; IPI with pbs-6 PMID:19123269
- athp-1: enables, IPI with sorb-1 PMID:19447967; IPI with sorb-1 PMID:23549480
- fnta-1: enables, IPI with fntb-1 PMID:11731503; IPI with Y48E1B.3 PMID:19123269; IPI with fntb-1 PMID:19123269
- cee-1: enables, IPI with asna-1 PMID:14704431; IPI with asna-1 PMID:19123269
- rab-5: enables, IPI with rabx-5 PMID:15895077; IPI with rme-6 PMID:15895077; IPI with rabx-5 PMID:20434987
- hsp-1: enables, IPI with sti-1 PMID:19467242; IPI with sti-1 PMID:19559711; IPI with unc-45 PMID:23332754; IPI with unc-23 PMID:26435886
- egl-9: enables, IPI with gei-18 PMID:19447967; IPI with swan-1 PMID:20865124; IPI with lin-10 PMID:22252129; IPI with cysl-1 PMID:22405203
- wsp-1: enables, IPI with sorb-1 PMID:19447967; IPI with gei-18 PMID:19447967
- ceh-40: enables, IPI with unc-62 PMID:14704431; IPI with unc-62 PMID:19123269; IPI with unc-62 PMID:23791784
- ced-2: enables, IPI with ced-5 PMID:10707082; IPI with apr-1 PMID:20126385; IPI with ced-5 PMID:21616056; IPI with psr-1 PMID:25564762
- ceh-60 (Homeobox protein ceh-60): enables, IPI with pqm-1 PMID:30956009; IPI with unc-62 PMID:30956009; IPI with unc-62 PMID:31675356
- svh-2: enables, IPI with shc-1 PMID:27984580; IPI with tns-1 PMID:31109965
- C14B1.3: enables, IPI with skr-1 PMID:19123269
- nhr-67: enables, IPI with unc-37 PMID:14704431; IPI with unc-37 PMID:19123269
- cyn-13: enables, IPI with syf-1 PMID:19123269
- adk-1: enables, IPI with vps-33.1 PMID:14704431
- fem-3: enables, IPI with tra-2 PMID:10364161; IPI with tra-2 PMID:11124807; IPI with UniProtKB:P49593 PMID:11559703; IPI with tra-2 PMID:12477393; 4 more
- ubxn-2: enables, IPI with cdc-48.1 PMID:20977550; IPI with cdc-48.2 PMID:20977550; IPI with cdc-48.1, cdc-48.2 PMID:23649807
- ppfr-1: enables, IPI with mel-26 PMID:23918937
- gop-2 (GPN-loop GTPase 1): enables, IPI with gex-4 PMID:11731503; IPI with gex-4 PMID:14704431
- akt-1 (Serine/threonine-protein kinase akt-1): enables, IPI with daf-16 PMID:15068796; IPI with sgk-1 PMID:15068796; IPI with akt-2 PMID:15068796; IPI with mdf-1 PMID:18309291; 2 more
- pab-1: enables, IPI with UniProtKB:G5ED29 PMID:15342467; IPI with sup-26 PMID:20921392; IPI with UniProtKB:G5ED29 PMID:27689799; IPI with szy-20 PMID:27689799
- mes-2: enables, IPI with mes-6 PMID:11320248
- ubxn-6: enables, IPI with cdc-48.1 PMID:20977550; IPI with cdc-48.2 PMID:20977550
- Y47G6A.14: enables, IPI with mrpl-12 PMID:14704431; IPI with mrpl-12 PMID:19123269
- pcn-1 (Proliferating cell nuclear antigen): enables, IPI with mrt-2 PMID:11778048; IPI with mrt-2 PMID:14704431
- mix-1: enables, IPI with dpy-27 PMID:11914278; IPI with smc-4 PMID:11914278; IPI with dpy-27 PMID:19119011; IPI with smc-4 PMID:19119011
- rpn-8: enables, IPI with rpn-11 PMID:11559592; IPI with rpn-9 PMID:11559592; IPI with rpn-11 PMID:11731503
- pas-6: enables, IPI with pas-7 PMID:11559592; IPI with pas-2 PMID:11559592
- szy-20: enables, IPI with UniProtKB:G5ED29 PMID:27689799; IPI with pab-1 PMID:27689799
- mtm-1: enables, IPI with lst-4 PMID:26240185
- frm-3: enables, IPI with lin-2 PMID:26575289
- gkow-1: enables, IPI with T11B7.1 PMID:14704431; IPI with T11B7.1 PMID:19123269
- pie-1: enables, IPI with hda-1 PMID:12507426; IPI with mep-1 PMID:12507426; IPI with zif-1 PMID:12894212; IPI with cit-1.1 PMID:18202370; 2 more
- W09D6.5: enables, IPI with tag-250 PMID:19123269
- ccz-1 (Vacuolar fusion protein CCZ1 homolog): enables, IPI with sand-1 PMID:17203072
- rnf-5: enables, IPI with UniProtKB:P49023 PMID:12861019
- ifb-2: enables, IPI with Y56A3A.7 PMID:19123269
- vps-53 (Vacuolar protein sorting-associated protein 53 homolog): enables, IPI with vps-52 PMID:21613545; IPI with vps-51 PMID:21613545; IPI with vps-54 PMID:21613545
- C24D10.2: enables, IPI with F11G11.4 PMID:19123269
- smi-1: enables, IPI with smn-1 PMID:16964508
- cul-3: enables, IPI with B0281.5 PMID:13679922; IPI with bath-42 PMID:13679922; IPI with bath-41 PMID:13679922; IPI with inso-1 PMID:13679922; 5 more
- ifbp-1: enables, IPI with gopc-1 PMID:14704431; IPI with nhr-69 PMID:14704431; IPI with atf-2 PMID:14704431; IPI with nhr-91 PMID:14704431; 4 more
- apg-1: enables, IPI with dab-1 PMID:16497226
- ces-2: enables, IPI with atf-2 PMID:14704431; IPI with zip-7 PMID:14704431; IPI with atf-2 PMID:23661758; IPI with cebp-2 PMID:23661758; 5 more
- ruvb-1: enables, IPI with ruvb-2 PMID:12445390; IPI with ruvb-2 PMID:19123269
- fln-1 (Calponin-homology (CH) domain-containing protein;FiLamiN (actin binding protein) homolog): enables, IPI with unc-33 PMID:25358863
- fbf-2: enables, IPI with fbf-2 PMID:37953271
- acox-1.1: enables, IPI with acox-1.2, acox-1.3 PMID:25775534
- anc-1: enables, IPI with amph-1 PMID:26506308
- ima-1: enables, IPI with UniProtKB:Q14974 PMID:11311162
- jun-1: enables, IPI with zip-5 PMID:19123269; IPI with zip-5 PMID:23661758; IPI with fos-1 PMID:23661758; IPI with fos-1 PMID:23791784
- lin-7: enables, IPI with let-23 PMID:9753323
- fsn-1: enables, IPI with skr-1 PMID:15208641; IPI with skr-1 PMID:19123269
- inso-1: enables, IPI with cul-3 PMID:13679922; IPI with rabi-1 PMID:14704431
- piki-1: enables, IPI with R02F2.5 PMID:14704431; IPI with R02F2.5 PMID:19123269
- sbp-1: enables, IPI with mdt-15 PMID:16799563
- DH11.5: enables, IPI with oma-1 PMID:25261697
- ztf-17: enables, IPI with eps-8 PMID:19123269; IPI with eps-8 PMID:23549480
- clh-3 (Chloride channel protein;Chloride channel protein clh-3): enables, IPI with gck-3 PMID:15684092
- cir-1: enables, IPI with mog-3 PMID:20478293; IPI with mep-1, mog-3 PMID:20478293
- gls-1: enables, IPI with gld-3 PMID:19461891
- mdt-29: enables, IPI with sel-7 PMID:15020414
- mig-2: enables, IPI with unc-73 PMID:12297102; IPI with ced-12 PMID:15620647; IPI with swan-1 PMID:16980389; IPI with ani-1 PMID:25843030; 1 more
- ahr-1 (Aryl hydrocarbon receptor protein 1): enables, IPI with aha-1 PMID:19632181; IPI with aha-1 PMID:23791784
- pid-3: enables, IPI with tofu-6 (occurs in P granule) PMID:19123269; IPI with tofu-6 (occurs in P granule) PMID:31147388; IPI with pid-1 PMID:31147388; IPI with erh-2 PMID:31147388; 3 more
- rpt-1: enables, IPI with F35G12.12 PMID:11559592; IPI with F35G12.12 PMID:12445390; IPI with F35G12.12 PMID:19123269
- rpl-36: enables, IPI with rnf-1 PMID:14704431; IPI with rnf-1 PMID:19123269
- atf-4: enables, IPI with cebp-2 PMID:23661758; IPI with cebp-2 PMID:23791784
- rpt-4: enables, IPI with rpt-5 PMID:11559592; IPI with rpt-5 PMID:19123269
- egal-1: enables, IPI with dlc-1 PMID:14704431; IPI with dlc-1 PMID:19123269; IPI with dlc-1 PMID:20005871; IPI with bicd-1 PMID:20005871
- kbp-5: enables, IPI with knl-1 PMID:15371340
- dot-1.1: enables, IPI with zfp-1 PMID:23806335
- wdr-48: enables, IPI with wdr-20, usp-46 PMID:24356955; IPI with usp-46 PMID:24356955
- nhr-13: enables, IPI with nhr-49 PMID:14704431; IPI with nhr-49 PMID:19123269; IPI with nhr-49 PMID:23791784
- zyg-1: enables, IPI with sel-10 PMID:22623721; IPI with spd-2 PMID:24980795
- syd-9: enables, IPI with nhr-91 PMID:14704431; IPI with nhr-91 PMID:19123269; IPI with nhr-91 PMID:23791784
- rsa-1: enables, IPI with rsa-2 PMID:17218259; IPI with spd-5 PMID:17218259; IPI with paa-1 PMID:23336080
- ehbp-1: enables, IPI with rab-10 PMID:22869721
- lin-52: enables, IPI with ztf-11 PMID:31386623
- alx-1: enables, IPI with rme-1 PMID:17997305
- ilcr-2: enables, IPI with actl-1 PMID:28099418; IPI with ilcr-1 (occurs in plasma membrane) PMID:28099418

GO term: protein binding
Binding to a protein.
Identifier: GO:0005515
Synonyms: protein amino acid binding
Parent terms: is a binding
Child terms with annotated genes: SNARE binding (50); G-protein alpha-subunit binding (8); p53 binding (4); dystroglycan binding (1); signaling receptor binding (166); calmodulin binding (36); lamin binding (3); beta-catenin binding (13); cytoskeletal protein binding (256); transcription factor binding (99); Wnt-protein binding (7); growth factor binding (1); enzyme binding (351); protein domain specific binding (50); cytokine binding (3); clathrin binding (13); cyclin binding (3); heat shock protein binding (34); translation initiation factor binding (8); G-protein beta-subunit binding (2); ubiquitin-like protein binding (28); GTPase activating protein binding (11); histone binding (35); identical protein binding (111); laminin binding (2); proteoglycan binding (3); phosphatidylinositol 3-kinase binding (1); transmembrane transporter binding (4); alpha-catenin binding (4); gamma-catenin binding (1); dynein light chain binding (3); dynein heavy chain binding (6); dynein intermediate chain binding (14); SMAD binding (10); protein dimerization activity (183); cell adhesion molecule binding (33); protein kinase A binding (6); protein-folding chaperone binding (33); phosphoprotein binding (5); misfolded protein binding (6); dynein light intermediate chain binding (6); translation elongation factor binding (1); proline-rich region binding (1); delta-catenin binding (1); 14-3-3 protein binding (2); hedgehog family protein binding (2); scaffold protein binding (3); cullin family protein binding (24); FBXO family protein binding (1); modification-dependent protein binding (20)
